Organism: Homo sapiens
Source: ChEA3 tissue library, other lower GI
Content: genes co-expressed with the factor in samples of this tissue

Co-expressed genes (300):
CD3E, COL4A4, CCR5, EVI2B, CD2, TNFSF8, TBX21, LVRN, MSR1, TAGAP, FCGR2C, IFI44, SAMD9L, EFEMP1, RP11-686D22.10, CXCR2P1, CCR2, STAT1, FCGR3B, RAB1A, RAP1B, SARAF, CFH, RP11-1094M14.8, SNX10,
LUM, FCGR1CP, E2F3P1, MFSD1, EOMES, INSIG2, IFI44L, ENPP2, TRGC1, PRLR, OAS3, PARP9, CREBL2, ADGRE4P, RGS18, SDCBP, ARPC5, ATP13A3, PPTC7, CD86, FASLG, DKK1, PCDH20, CD244, P2RY13,
TIGIT, GIMAP4, TAFA4, UBASH3A, FYB1, OSGIN2, OAS2, MMRN1, SAMD9, HIGD1A, SELENOF, LPL, FLI1, FPR3, MS4A14, CNOT8, PROS1, TRAV13-1, FCGR3A, CLEC12A, RSAD2, CMPK1, NUDT4B, NUDT4P2, GRAP2,
C5orf47, ARF6, P2RY10, RDH10, TRGC2, OMD, HHEX, CD200R1, CHRDL1, HNRNPH3, CXCR2, MS4A4A, GIMAP8, GPR174, SERINC1, ST3GAL5, LRRC15, WNT1, GZMK, RP11-402J7.2, GPD1L, STUM, YWHAZ, MS4A6A, TRBV14,
BTN3A3, C11orf21, PPBP, HNRNPH2, CAB39L, PF4, CMKLR1, HERC5, RAB14, GZMA, ADORA3, ABI3BP, DNAJB9, SKOR2, RGCC, CDC50A, ACTR2, PITPNB, IL33R, CH507-9B2.9, OTUD1, STAP1, DLD, DCN, BMP6,
IFIH1, UBQLN1, SBDS, IKZF1, PPP3R1, PICALM, THEM7P, EGLN1, RCBTB1, POU3F2, YWHAG, PRL, UGP2, RAB18, HSD11B1, UBL3, IGFBP1, SP8, MAOB, PHOSPHO1, HSPE1-MOB4, SYPL1, NDFIP1, FBXL3, TMED5,
WIPF1, RP11-488L18.4, ALDH9A1, PDCD6IP, CLDND1, FEZF2, CNR1, ATP6AP2, UHMK1, CDKN1B, ITM2B, SOAT1, CX3CR1, TMEM9B, CDV3, EPYC, ERVV-2, RAP1A, THEMIS, RAB10, CAPZA1, CD46, ZFAND5, DDX3X, EDNRB,
HMGN4, FAM89A, RABGGTB, ADSS2, PTGES3P1, WNT10B, KLRF2, PRKAA1, GIMAP6, GOLGA8N, RNF11, CLDN12, GPR34, KCTD9, GBP5, TMX3, RFK, HAUS1P1, NCK1, PTPN11, ETV3, CALM2, IGIP, SPCS3, CREBZF,
LYSET, AP3S1, CMAHP, KRT16P6, CLEC2D, BZW1, RAB6A, CSHL1, YPEL5, MIS12, HK2, KLRC3, TRAM1, CASP3, ARHGAP30, CTSO, KLRC1, SEL1L, BCL2, MTND4P22, IKZF5, CARD17P, RHOU, IPCEF1, ECHDC1,
SCOC, G3BP2, UBE2D3, LIG4, PLPP6, NAA50, DNAJC25-GNG10, CH17-258A22.4, CYBB, PRF1, SUCNR1, FMR1, IPO8P1, STRAP, TOMM70, ARHGAP9, GYS2, MICU2, AFF1, RP11-326A19.5, CNBP, USP12, OGA, B3GNT2, RALB,
ANGPTL5, TRAV12-3, ETS1, TBC1D15, RNF149, SELENOT, PABIR2, CAPN14, CCDC47, BIN2, SNX3, LMBRD1, ELF1, SLC35A1, ZMPSTE24, GFI1, CPOX, ARL8B, COL4A3, VPS26A, ABI1, IFIT2, CHUK, BTN3A1, MMUT,
PAQR3, SUCO, SLFN14, ADPRH, CTC-339O9.2, KLRC4-KLRK1, MAPRE1, HPGDS, SACM1L, P2RY12, KLRF1, ADAMTS5, PRG2, SRSF5, HBA1, RRM2P3, SMIM15, TMEM59, CCER1, KDR, C2CD5, CCR1, RAD23B, CD8A, SLC19A2

Transcription factor: GATA3 (GATA binding protein 3)
